GO term: tRNA-intron endonuclease complex
Species: Saccharomyces cerevisiae S288C
Database: Gene Ontology annotations
Description: A protein complex that catalyzes the endonucleolytic cleavage of pre-tRNA, producing 5'-hydroxyl and 2',3'-cyclic phosphate termini, and specifically removing the intron.
Identifier: GO:0000214
Synonyms: SEN complex; tRNA splicing endonuclease complex
Parent terms: is a nuclear protein-containing complex; is a endoribonuclease complex
Aspect: cellular component
Evidence codes: IBA biological aspect of ancestor; IDA direct assay; IEA electronic annotation; IPI physical interaction

Genes annotated directly (4):
- SEN15 (Sen15p): part of, IDA PMID:9200603; IPI PMID:9200603; IEA; IBA
- SEN34 (tRNA splicing endonuclease subunit SEN34): part of, IDA PMID:9200603; IPI PMID:9200603; IEA; IBA
- SEN54 (tRNA splicing endonuclease subunit SEN54): part of, IDA PMID:9200603; IPI PMID:9200603; IBA
- SEN2 (tRNA splicing endonuclease subunit SEN2): part of, IDA PMID:9200603; IPI PMID:9200603; IEA; IBA
